Gene set: DG(18:3(9Z,12Z,15Z)/22:5(7Z,10Z,13Z,16Z,19Z)/0:0)
Species: Homo sapiens
Database: Harmonizome dataset HMDB Metabolites of Enzymes
Link: http://www.hmdb.ca/metabolites/HMDB07323
Set type: metabolite
Association: protein-metabolite associations by manual literature curation
Measurement: association by literature curation

Genes (120):
AGK AKAP13 ARAF ARHGAP29 ARHGAP45 ARHGEF2 ARHGEF28 AWAT1 AWAT2 BRAF CDC42BPA CDC42BPB CDC42BPG CDIPT CDS1 CDS2 CEL CHN1 CHN2 CHPT1 CIT DAGLA DAGLB DEF8 DGAT1
DGAT2 DGAT2L6 DGKA DGKB DGKD DGKE DGKG DGKH DGKI DGKK DGKQ DGKZ GAL3ST1 GMIP KSR1 KSR2 LIPC LIPE LIPF LIPG LPL MOGAT1 MOGAT2 MOGAT3 MYO9A
MYO9B PCYT1A PDZD8 PGS1 PITPNM1 PLCB1 PLCB2 PLCB3 PLCB4 PLCD1 PLCD3 PLCD4 PLCE1 PLCG1 PLCG2 PLCH1 PLCH2 PLCZ1 PLEKHM1 PLEKHM1P1 PLEKHM3 PLPP1 PLPP2 PLPP3 PNLIP
PNLIPRP1 PNLIPRP2 PNLIPRP3 PNPLA2 PNPLA3 PNPLA4 PRKCA PRKCB PRKCD PRKCE PRKCG PRKCH PRKCI PRKCQ PRKCZ PRKD1 PRKD2 PRKD3 RACGAP1 RAF1 RAPGEF2 RASGRP1 RASGRP2 RASGRP3 RASGRP4
RASSF1 RASSF5 ROCK1 ROCK2 SGMS1 SGMS2 SNTG1 STAC STAC2 STAC3 TNS2 TRPC3 TRPC6 TRPC7 UNC13A UNC13B UNC13C VAV1 VAV2 VAV3
